Gene set: MP:0002543 brachyphalangia
Species: Mus musculus
Database: Enrichr library MGI Mammalian Phenotype 2017
Set type: genes associated with a phenotype

Genes (17):
Bmpr1b Evx2 Fbn1 Flnb Gas1 Gdf5 Gli3 Hoxd12 Ihh Lmbr1 Mir92-1 Ror2 Rspo2 Sfn Shh Zbtb16 Zeb1
